Compounds and their targets, DrugCentral
Organism: Homo sapiens

calcifediol: VDR (agonist; mechanism of action; nuclear hormone receptor)
doxercalciferol: VDR (agonist; mechanism of action; nuclear hormone receptor)
eldecalcitol: VDR (agonist; mechanism of action; nuclear hormone receptor)
paricalcitol: VDR (agonist; mechanism of action; pEC50 8.7; nuclear hormone receptor)
calcipotriene: VDR (agonist; mechanism of action; pKd 9.51; nuclear hormone receptor)
tacalcitol: VDR (agonist; pKd 8.5; nuclear hormone receptor)
dihydrotachysterol: VDR (nuclear hormone receptor)
maxacalcitol: VDR (pEC50 9.07; nuclear hormone receptor)
pegaptanib: VEGFA (antagonist; mechanism of action; secreted)
bevacizumab: VEGFA (antibody binding; mechanism of action; secreted)
ranibizumab: VEGFA (antibody binding; mechanism of action; secreted)
aflibercept: VEGFA (inhibitor; mechanism of action; pKd 12.301; secreted); PGF (inhibitor; mechanism of action; pKd 10.409; secreted); VEGFB (inhibitor; mechanism of action; pKd 11.717; secreted)
brolucizumab: VEGFA (inhibitor; mechanism of action; pKd 8.8; secreted)
somatorelin: VIPR1 (agonist; pKi 6.2; gpcr)
ethyl biscoumacetate: VKORC1 (enzyme)
phenindione: VKORC1 (inhibitor; mechanism of action; enzyme); F2 (enzyme)
phenprocoumon: VKORC1 (inhibitor; mechanism of action; pIC50 5.745; enzyme)
acenocoumarol: VKORC1 (inhibitor; mechanism of action; pIC50 6.114; enzyme)
caplacizumab: VWF (antibody binding; mechanism of action; pKd 8.509; unclassified)
topiroxostat: XDH (inhibitor; mechanism of action; pIC50 8.276; enzyme)
allopurinol: XDH (inhibitor; mechanism of action; pKi 5.15; enzyme); HPRT1 (enzyme)
bropirimine: XDH (pIC50 6; enzyme)
selinexor: XPO1 (inhibitor; mechanism of action; pIC50 7.7; nuclear other)
